Organism: Xenopus tropicalis
Source: Alliance of Genome Resources disease annotations
Evidence codes: IEA electronic annotation

Associated genes (3):
- LOC100495907 (mitochondrial ornithine transporter 1): implicated via orthology, IEA based on CG1628 (Dme), ORT1 (Sce)
- MGC108450 (MGC108450 protein): implicated via orthology, IEA based on CG1628 (Dme), ORT1 (Sce), SLC25A15 (Hsa)
- slc25a15.2 (solute carrier family 25 member 15, gene 2): implicated via orthology, IEA based on CG1628 (Dme), ORT1 (Sce), SLC25A15 (Hsa)

Disease: ornithine translocase deficiency
An amino acid metabolic disorder that has material basis in deficiency of ornithine translocase resulting in the accumulation of ammonia in the blood.
Identifier: DOID:0050720
Synonyms: HHH; HHHS; HHH syndrome; hyperornithinemia-hyperammonemia-homocitrullinemia syndrome; hyperornithinemia-hyperammonemia-homocitrullinuria; hyperornithinemia-hyperammonemia-homocitrullinuria (HHH) syndrome
Parent terms: is a syndrome; is a Hyperammonemia; is a urea cycle disorder
